Organism: Caenorhabditis elegans
Source: WormEnrichr library GO Molecular Function AutoRIF Predicted zscore
Set type: genes predicted for the term from their co-expression with genes already linked to it

Genes (200):
unc-10 unc-80 nep-26 trk-1 Y75B8A.13 slo-1 lev-10 ptp-3 cdh-1 daf-4 egl-4 syd-1 C34F6.10 mgl-3 aat-5 unc-36 kin-1 tmc-1 unc-2 eat-6 hda-4 trp-2 dgk-1 pes-7 plc-1
lec-3 rbf-1 nhr-88 H10E21.5 unc-16 gpa-7 nkb-1 rimb-1 F46F11.1 ncx-2 fmil-1 dmsr-8 let-756 pdfr-1 camt-1 dyn-1 qui-1 unc-73 mgl-2 nrx-1 par-1 F59E12.16 kcnl-1 ckr-2 F21D12.3
tag-151 unc-31 sma-9 acr-5 dkf-2 F09E5.10 jac-1 lgc-50 marc-5 pde-1 ncr-1 unc-77 unc-53 pezo-1 osm-3 vps-50 AC8.3 rpm-1 unc-103 T13H5.1 dmsr-1 phkb-1 unc-104 rpy-1 unc-82
DH11.5 jnk-1 tom-1 tftc-1 hif-1 arcp-1 unc-26 kcc-2 rbc-1 epg-5 gcy-28 unc-9 abts-3 unc-13 egl-2 lgc-39 egl-8 mfsd-6 tba-5 nep-11 unc-70 ptp-1 zoo-1 gfrl-1 ace-2
rgs-6 sel-2 rbc-2 egl-10 T12A7.2 lst-6 ptl-1 kvs-3 ilcr-1 ser-3 unc-14 hecd-1 ncx-4 dgk-5 sipa-1 bug-1 plx-2 dgk-3 lin-2 lin-59 unc-44 dapk-1 mrp-1 Y64G10A.7 nhr-119
slo-2 Y54G2A.26 mef-2 T04C9.1 plx-1 AC8.10 F32B5.7 R10F2.5 vab-10 tax-6 unc-49 klp-4 syg-1 T23F2.2 jph-1 ida-1 Y39G10AR.11 mca-3 pitp-1 dip-2 unc-33 ckk-1 H11E01.3 shl-1 trp-4
mpz-1 tpa-1 unc-79 dnbp-1 unc-7 cla-1 aex-3 xbx-5 wdfy-3 cfi-1 acy-3 unc-68 twk-2 pde-6 rpi-2 K05F1.6 F59E12.6 nca-2 dop-5 madd-2 gap-1 ceh-18 pld-1 cpna-5 Y71G10AR.4
pde-4 smg-1 toe-4 pde-3 gpcp-1 mig-38 tbc-8 zfh-2 Y71H2B.8 tub-2 egl-19 jip-1 gbb-1 seb-3 olrn-1 nep-21 nep-2 akap-1 dlk-1 daf-5 lin-14 tbc-17 grk-2 F28C1.3 glt-4

Gene list: tRNA (guanine) methyltransferase activity (GO:0016423)
